Organism: Homo sapiens
Source: miEAA, NPInter mature

microRNAs (1):
hsa-miR-106a-3p

microRNA set: RP4-756H11.3
